Organism: Homo sapiens
Source: Harmonizome dataset DisGeNET Gene-Phenotype Associations
Set type: phenotype
Association: gene-phenotype associations curated from genetic association studies
Measurement: genetic association by data aggregation from genome-wide association and other genetic association studies

Genes (225):
A2ML1, ACAN, ACSL4, ACTB, AGL, AGTR2, AIFM1, ALG12, ALG13, AMMECR1, AMPD2, ANTXR1, ARHGEF6, ARX, ATP6V0A2, ATRX, B3GALT6, B3GAT3, B4GALT7, BANF1, BCL11A, BICD2, BMP2, BMP4, BPTF,
BRAF, BUB1B, CANT1, CCDC47, CCDC8, CDC42, CDH11, CDKN1C, CEP120, CHD1, CHD3, CHST3, CILK1, CLCN4, CNKSR2, COG1, COL11A1, COL11A2, COL18A1, COL1A1, COL2A1, COX7B, CPLX1, CTSK, CUL7,
DCHS1, DDR2, DEAF1, DLG3, DLX4, DMD, DSE, DVL1, DVL3, EBP, EFTUD2, EHMT1, ELN, ERF, FAM20C, FAT4, FBN1, FGFR1, FGFR2, FGFR3, FIBP, FLII, FLNA, FLNB, FOXC1,
FRMPD4, FTSJ1, FZD2, GABRD, GDI1, GHR, GLI2, GMNN, GPC4, GRIN1, HCCS, HCFC1, HDAC4, HECW2, HSPA9, IARS2, IFT52, IFT81, IGF2, IL1RAPL1, IQSEC2, IREB2, ITCH, KAT6B, KCNAB2,
KCNQ1, KIF15, KIF1A, KIF22, KMT2C, KRAS, LBR, LIFR, LINS1, LMNA, LRP2, LRPPRC, LTBP4, LZTR1, MAF, MAN2B1, MECP2, MED12, MEGF8, MGP, MID2, MLXIPL, MRAS, MRPS14, MTOR,
MYSM1, NDUFB11, NECTIN1, NF1, NFIX, NRAS, NXN, OBSL1, OSGEP, P4HB, PAK3, PDE4D, PDGFRB, PEX1, PIGV, PIK3R1, PITX2, POGZ, POLR1A, POLR1C, POLR1D, POMGNT1, POP1, POR, POU1F1,
PRDM16, PRKAR1A, PSMD12, PTCH1, PTCHD1, PTPN11, PTRH2, PYCR1, RAB23, RAB39B, RAB3GAP1, RAB3GAP2, RAF1, RAI1, RASA2, RERE, RFWD3, RIT1, RNF13, ROR2, RPS28, RPS6KA3, RRAS, RUNX2, SATB2,
SEC23A, SEC24D, SERPINH1, SETBP1, SF3B4, SHH, SIX3, SKI, SLC25A24, SLC26A2, SLC35D1, SLC6A8, SLC9A7, SMAD4, SMCHD1, SOS1, SOS2, SOST, SOX11, SP7, STAC3, STEEP1, SYP, TBL1XR1, TBX1,
TCF12, TCF20, TCOF1, TMCO1, TONSL, TSEN54, TSPAN7, TSR2, TWIST1, UBE2A, UPF3B, USB1, USP27X, USP9X, WAC, WDR35, WDR73, WNT5A, YME1L1, ZBTB20, ZIC1, ZNF41, ZNF711, ZNF81, ZNHIT3

Gene list: Midface Retrusion
Posterior positions and/or vertical shortening of the infraorbital and perialar regions, or increased concavity of the face and/or reduced nasolabial angle. (Human Phenotype Ontology, HP_0011800)
Link: https://www.disgenet.org/browser/0/1/0/C1853242
